# Mait-like cells, Spleen

Organism: Homo sapiens
Source: singleCellBase
Tissue: Spleen

Markers, PMID 31892341 (2):
KLRB1, SLC4A10

Papers: scRNA-seq assessment of the Human lung, spleen, and esophagus tissue stability after cold preservation
